Organism: Homo sapiens
Source: Harmonizome dataset GAD Gene-Disease Associations
Set type: disease
Association: gene-disease associations curated from genetic association studies
Measurement: genetic association by data aggregation from genome-wide association and other genetic association studies

Genes (7):
HLA-A HLA-B HLA-C HLA-DQA1 HLA-DRB1 IL12B IL23R

Set: arthritis, psoriatic; psoriasis
disease cluster belonging to disease group immune (Genetic Association Database)
